Perca fluviatilis: curated Gene Ontology annotations
Source: UniProt-GOA
Evidence codes: ISS sequence or structural similarity

cytoskeleton (cellular component, GO:0005856)
- B2ZHC1 (Beta-actin): located in, ISS

dense body (cellular component, GO:0097433)
- B2ZHC1: located in, ISS

focal adhesion (cellular component, GO:0005925)
- B2ZHC1: located in, ISS

plasma membrane (cellular component, GO:0005886)
- B2ZHC1: located in, ISS
